Relations of Homo sapiens SPATA6 in curated interaction databases, through Pathway Commons

SPATA6 interacts with AP1M1 (IntAct/BioGRID) [PMID 32296183]; ATF1 (BioGRID) [PMID 25192599]; CARD9 (IntAct) [PMID 32296183]; DDB2 (IntAct/BioGRID) [PMID 28514442, 33961781]; DDX39A (BioGRID) [PMID 32393512]; DDX6 (IntAct/BioGRID) [PMID 32296183]; FUS (BioGRID) [PMID 25192599]; GEM (IntAct/BioGRID) [PMID 32296183]; HNF4A (BIND) [PMID 14988562]; HNRNPL (BioGRID) [PMID 28611215]; IP6K1 (BioGRID) [PMID 33961781]; MAGOHB (IntAct/BioGRID) [PMID 32296183]; NEDD8-MDP1 (BioGRID) [PMID 28514442]; PRKD2 (BioGRID) [PMID 30652415]; SNX17 (BioGRID) [PMID 33961781]; WDCP (BioGRID) [PMID 33961781]; WDR83 (BioGRID) [PMID 33961781].